# L-carnitine biosynthesis

Organism: Homo sapiens
Source: Biocyc, Enrichment Map gene sets

Genes (4):
BBOX1, ALDH9A1, SHMT1, TMLHE

Identifier: PWY-6100
